# detection of chemical stimulus involved in sensory perception of taste

Organism: Sus scrofa
Source: Gene Ontology annotations
Aspect: biological process
Evidence codes: IEA electronic annotation

The series of events involved in the perception of taste in which a gustatory chemical stimulus is received and converted into a molecular signal.

Genes annotated directly (1):
- PKD2L1 (polycystin 2 like 1, transient receptor potential cation channel): involved in, IEA

Further genes annotated to more specific terms (25):
- A0A5G2QX37
- A0A5G2RA33
- CA6 (carbonic anhydrase 6)
- F1SSN1
- GNAT2 (G protein subunit alpha transducin 2)
- LOC100154902 (taste receptor type 2 member 20-like)
- LPO (lactoperoxidase)
- RTP1 (receptor transporter protein 1)
- RTP2 (receptor transporter protein 2)
- RTP3 (receptor transporter protein 3)
- RTP4 (receptor transporter protein 4)
- RTP5 (receptor transporter protein 5 (putative))
- TAS1R2 (taste 1 receptor member 2)
- TAS1R3 (taste 1 receptor member 3)
- TAS2R1 (taste 2 receptor member 1)
- TAS2R10 (taste 2 receptor member 10)
- TAS2R16 (taste 2 receptor member 16)
- TAS2R3 (taste 2 receptor member 3)
- TAS2R39 (taste 2 receptor member 39)
- TAS2R4 (taste 2 receptor member 4)
- TAS2R40 (taste 2 receptor member 40)
- TAS2R41 (taste 2 receptor member 41)
- TAS2R60 (taste 2 receptor member 60)
- TAS2R7 (taste 2 receptor member 7)
- TAS2R9 (taste 2 receptor member 9)

Identifier: GO:0050912
Synonyms: perception of taste, detection of chemical stimulus; perception of taste, sensory detection of chemical stimulus; perception of taste, sensory transduction of chemical stimulus; sensory detection of chemical stimulus during perception of taste; sensory detection of taste; sensory transduction of chemical stimulus during perception of taste
Parent terms: is a detection of chemical stimulus involved in sensory perception; part of sensory perception of taste
Child terms with annotated genes: detection of chemical stimulus involved in sensory perception of bitter taste (23); detection of chemical stimulus involved in sensory perception of sour taste (1); detection of chemical stimulus involved in sensory perception of sweet taste (2)
